Compound: THIOCTIC ACID
Species: Homo sapiens
Database: Probes & Drugs

Targets (23):
- ACHE (acetylcholinesterase (Yt blood group)): biochemical pActivity 9.0
- AKR1B1 (aldo-keto reductase family 1 member B): biochemical pActivity 4.59
- ALDH1A1 (aldehyde dehydrogenase 1 family member A1): biochemical pActivity 4.55
- AMPC: biochemical pActivity 4.3
- APEX1 (apurinic/apyrimidinic endodeoxyribonuclease 1): biochemical pActivity 6.3
- BLM (BLM RecQ like helicase): biochemical pActivity 4.97
- GLMU: biochemical pActivity 5.41
- HSD17B10 (hydroxysteroid 17-beta dehydrogenase 10): biochemical pActivity 4.8
- KMT2A (lysine methyltransferase 2A): biochemical pActivity 4.4
- L3MBTL1 (L3MBTL histone methyl-lysine binding protein 1): biochemical pActivity 5.5
- LMNA (lamin A/C): biochemical pActivity 5.45
- MEN1 (menin 1): biochemical pActivity 4.4
- NFO: biochemical pActivity 6.05
- NR1I2 (nuclear receptor subfamily 1 group I member 2): biochemical pActivity 5.55
- PMP22 (peripheral myelin protein 22): biochemical pActivity 4.47
- POLB (DNA polymerase beta): biochemical pActivity 5.95
- RECQL (RecQ like helicase): biochemical pActivity 5.55
- RORC (RAR related orphan receptor C): biochemical pActivity 4.75
- SAE1 (SUMO1 activating enzyme subunit 1): biochemical pActivity 5.76
- TDP1 (tyrosyl-DNA phosphodiesterase 1): biochemical pActivity 4.8
- THRB (thyroid hormone receptor beta): biochemical pActivity 5.3
- TSHR (thyroid stimulating hormone receptor): biochemical pActivity 4.4
- UBA2 (ubiquitin like modifier activating enzyme 2): biochemical pActivity 5.76
